SMARCA2
Homo sapiens, Enrichr library BioPlex 2017

Set type: proteins that physically interact with the named protein or belong to its complex
Resource: http://bioplex.hms.harvard.edu/

Genes (10):
ACTBL2, BCL7A, BCL7C, DPF2, DPF3, RELB, SMARCC2, SMARCD1, SMARCE1, SS18
